microRNA set: EML3
Species: Homo sapiens
Database: miEAA, miRTarBase mature

microRNAs (1):
- hsa-miR-1-3p
